Naphthalene
Homo sapiens, Harmonizome dataset MW Enzyme Metabolite Associations

An aromatic hydrocarbon comprising two fused benzene rings. It occurs in the essential oils of numerous plant species e.g. magnolia. (Chemical Entities of Biological Interest Ontology, CHEBI_16482)

Link: https://www.kegg.jp/entry/C00829
Set type: metabolite
Association: protein-metabolite associations from low-throughput or high-throughput metabolomics studies
Measurement: association by data aggregation

Genes (9):
CYP2E1, CYP2S1, CYP2A6, CYP2B6, CYP2F1, CYP2A7, CYP3A4, CYP1A1, CYP1A2
